# benign mesothelioma

Organism: Homo sapiens
Source: Harmonizome dataset DISEASES Text-mining Gene-Disease Association Evidence Scores
Set type: disease
Association: gene-disease associations from automated text-mining of biomedical literature
Measurement: association by text-mining

A cell type benign neoplasm that has_material_basis in mesothelium. (Human Disease Ontology, DOID_2645)

Genes (288):
MSLN CALB2 KRT5 PTGER4 WT1 THBD CD86 TYMS GART FUT4 NKX2-1 BAP1 TP53 PDPN CDKN2A SPP1 NF2 DHFR KRT7 CD34 F8 CLDN4 EGFR POLA2 LRRN4
MFGE8 RPL18A MTAP CDH2 MUC16 CDH1 HBA2 HBA1 KRT20 NAPSA MYO7B EFEMP1 ADA AKT1 SLC46A1 UPK3B MTOR COBLL1 SNX25 SDC1 TARS1 DEFB129 SLC7A14 IL2 SMUG1
KAZALD1 MPZL1 SRR CD44 BCL2L1 MAGEA10 RNASEH2A LIMS2 IL4I1 ITCH PSPH CD4 BIRC5 AK7 FGF6 TUSC2 MARS1 LIMS3 SDC4 FABP9 KLRK1 FOLR3 TRIP6 PDGFRB MET
CDC50B HGF CUL4A CLNS1A PAX8 IGHV3-30 ENO2 ERCC1 SOD2 DNAAF11 PRPF19 OTOA CSPG4 EIF4EBP1 AXL TNFSF10 RAB12 VEGFA ZDHHC8 METAP2 TNNT1 DVL1 CA9 NCAM1 TM4SF1
CDKN2B FNTA WIPF2 KLRD1 SDC2 CDAN1 MSLNL FURIN FOSL1 RBL2 AGGF1 TEAD4 TXN FOXP3 WDR13 NSL1 RBM8A CLDN15 CDKN1A EVI5 CAT FGF2 PRDX3 SFRP4 CASP3
RAP1A CD68 EIF4A2 TOP2A TICAM2 RARRES1 CSF1R TERT COPB2 TNC PTPRC SLC71A1 XIAP THRB KLK11 KAT7 BAX MMP2 CASP9 SSX1 KCNA6 MYOG ASXL2 IFNA1 HAPLN1
THBS2 SRL CHEK1 RPS6KB1 SYP STRCP1 STRC LTBR IGF1R KRT19 SFTPC PDGFRA MAPK13 AHNAK PDGFA IGF2 GAGE1 MDM2 METAP1 SLC2A1 HOXB9 SFRP1 SRC RASSF1 HTRA1
MAL2 PTGS2 EPHB4 ALPP BGN LSM1 ALPG JUN ALPL OGG1 ACTG2 GSTA3 CALD1 TGFB1 GSTA2 GSTA4 PIP RRM1 GSTA1 EGR4 HCFC1 FTL FTH1 GAGE12I PDGFB
ANKRD11 CLMP HRAS MAGEA1 CD99 WIF1 CDK4 TRPM5 SPARCL1 PRKACB COPA TAP1 NCR1 PRAMEF6 H2AX TYMP B3GAT1 ALB FOLR1 NR1D1 RB1 PDYN CSH1 GAB1 RECQL5
FGF17 PER1 KRT18 WEE1 IL4R POLR2A UCKL1 CSH2 PTEN IGF2BP3 IL6 UCK1 IRF6 CARS1 KITLG CD40 AKR1C4 ASS1 CCNB1 EPCAM CYTL1 CASP8 TNFAIP6 AFP EEF1A1
MCM2 ERBB2 CAV1 GLE1 PSMA6 NME1-NME2 BST1 POLD1 PLEKHG5 FLT1 GCLC TNFSF18 SLC20A2 NID2 SLC29A1 GAS6 IFNB1 EFEMP2 PRDX1 ATP6AP1 TNF DVL3 EIF4E IGF1 CSF2
SFTPB CTSC FOS ALDH1A2 REV3L ALDH1A3 SCGB2A1 NDUFS7 CES2 CEACAM1 KRT14 KRT8 INS
